# GO2000467 positive regulation of glycogen starch synthase activity

Organism: Homo sapiens
Source: miEAA, miRWalk GO mature

microRNAs (11):
- hsa-let-7a-5p
- hsa-let-7b-5p
- hsa-let-7c-5p
- hsa-miR-125b-5p
- hsa-miR-149-5p
- hsa-miR-150-5p
- hsa-miR-615-5p
- hsa-miR-744-5p
- hsa-miR-877-5p
- hsa-miR-92a-3p
- hsa-miR-93-5p
